Organism: Homo sapiens
Source: Enrichr library Rare Diseases AutoRIF ARCHS4 Predictions
Set type: genes associated with a disease
Resource: https://amp.pharm.mssm.edu/geneshot/

Genes (200):
A1BG, A1CF, AADAC, ABAT, ABCB11, ABCB4, ABCC6, ABCG5, ABCG8, ABR, ACAA1, ACOT12, ACOX2, ACSM2A, ACSM2B, ACSM5, ADH1A, ADH1C, ADH4, ADH6, AFM, AGT, AGXT, AGXT2, AKR1C4,
ALB, ALDH1L1, ALDH2, ALDH4A1, AMBP, ANG, ANGPTL3, AOX1, APCS, APOA5, APOC1, APOC2, APOC3, APOC4-APOC2, APOF, APOH, ARG1, ARHGEF10L, ASGR2, BAAT, BHMT, BHMT2, C1orf115, C2, C2orf72,
C3, C3P1, C4A, C4B, C4BPA, C6, C8A, C8B, C9, CAMKK2, CFB, CFHR1, CFHR2, CFHR3, CFHR4, CFHR5, CLSTN3, CPB2, CYP2A6, CYP2B6, CYP2C18, CYP2C8, CYP2C9, CYP2D6, CYP2E1,
CYP4A11, CYP4A22, CYP4F2, CYP4F3, CYP8B1, DAO, DNAJB2, DPYS, EPHX1, F11, F12, F13B, F2, F7, F9, FCN2, FGA, FGB, FGL1, FMO3, FTCD, G6PC1, GAS7, GATM, GBP7,
GCKR, GJB1, GLYAT, GLYCTK, GNMT, GRINA, GYS2, H6PD, HAO1, HAO2, HGD, HGFAC, HP, HPD, HPN, HPR, HPX, HRG, HSD17B6, INHBC, ITIH1, ITIH3, ITIH4, KCNJ9, KIAA0513,
KNG1, LPA, LRG1, LYNX1, MAOB, MASP2, MAT1A, MBL2, MLXIPL, MST1, MTND4P20, NAT2, NDRG2, NGEF, NR1H4, NR1I2, NUCB1, OGDHL, ORM1, ORM2, OTC, PAH, PC, PCK1, PGLYRP2,
PLEKHM2, PLG, PLGLB2, PON1, PROC, PRODH2, RBP5, RGN, RP4-608O15.3, RP5-966M1.6, SAA4, SDS, SEC16B, SELENOP, SERPINA1, SERPINA10, SERPINA4, SERPINC1, SERPINF2, SIRPA, SLC10A1, SLC22A1, SLC22A7, SLC25A18, SLC25A47,
SLC28A1, SLC2A2, SLC38A3, SLC66A2, SLCO1B1, SULT2A1, TAT, TDO2, TEF, TF, TFR2, TMEM176A, TMPRSS6, TMT1A, TOLLIP, TP53INP2, TPPP, UGT1A3, UGT1A4, UGT2B10, UGT2B4, UGT2B7, UROC1, VTN, WBP2

Gene set: Neurotoxicity syndromes
